# evoked neurotransmitter secretion

Organism: Sus scrofa
Source: Gene Ontology annotations
Aspect: biological process
Evidence codes: IEA electronic annotation

Neurotransmitter secretion that occurs in the presence of the action of a secretagogue or a presynaptic action potential.

Genes annotated directly (1):
- RAB3A (RAB3A, member RAS oncogene family): involved in, IEA

Identifier: GO:0061670
Synonyms: stimulus-dependant neurotransmitter secretion
Parent terms: is a neurotransmitter secretion
